Organism: Homo sapiens
Source: DSigDB
Evidence: ChEMBL activity

Targets (1):
- OPN1LW (opsin 1, long wave sensitive)

Compound: 11-cis-Retinal
